GO term: peptide transmembrane transporter activity
Species: Homo sapiens
Database: Gene Ontology annotations
Description: Enables the transfer of a peptide from one side of a membrane to the other.
Identifier: GO:1904680
Parent terms: is a transmembrane transporter activity
Child terms with annotated genes: peptide:proton symporter activity (4); ABC-type peptide transporter activity (3)
Aspect: molecular function
Evidence codes: IEA electronic annotation; IGI genetic interaction; IMP mutant phenotype

Genes annotated directly (2):
- TAP1 (transporter 1, ATP binding cassette subfamily B member): enables, IMP PMID:17418234; IEA
- TAP2 (transporter 2, ATP binding cassette subfamily B member): enables, IGI with TAP1 PMID:7673167; IEA

Further genes annotated to more specific terms (5):
- ABCB9 (ATP binding cassette subfamily B member 9)
- SLC15A1 (solute carrier family 15 member 1)
- SLC15A4 (solute carrier family 15 member 4)
- SLC15A2 (solute carrier family 15 member 2)
- SLC15A3 (solute carrier family 15 member 3)
